Organism: Mus musculus
Source: singleCellBase
Tissue: Hypothalamus

Markers, PMID 30941008 (1):
- Cx3cr1 (C-X3-C motif chemokine receptor 1)

Cell type: Microglia cells, Hypothalamus
Papers: Tanycyte-Independent Control of Hypothalamic Leptin Signaling
